GLRA1 (Homo sapiens): relations recorded in MSigDB transcription factor motif sets

GLRA1 has its expression controlled by CRX; GCM1; HAND1; IL10; IRF1; IRF2; PAX4; PAX6; PITX2; POU3F2; REST; SMAD1; SP3; SPZ1; TGIF1; ZBTB18.